# liver/biliary system phenotype

Organism: Mus musculus (genes given as human orthologs)
Source: Harmonizome dataset MPO Gene-Phenotype Associations
Set type: phenotype
Association: gene-phenotype associations from phenotyping studies of knockout mice
Measurement: association by various assays depending on phenotype

Genes (870):
SMARCA4, GLMP, NR1D1, STAT1, MGAT4A, WASF1, CRTC2, SPEN, CYP2E1, PIK3R1, RPGRIP1L, BRD2, MEG3, PAPPA2, SOX7, BSG, NFKB2, TNFAIP3, MYB, RBCK1, KISS1R, PITX3, TNFRSF12A, TSC1, MIR122,
PRKAG1, GPBAR1, SPTLC2, NOS3, MTHFD2, DLK1, PEX13, SOD2, ACADL, SLC20A1, PKHD1, SRSF10, ZFP36L2, B9D1, MAPK8IP1, DUSP1, IKBKB, MEFV, NOCT, MPZL3, ABCG8, LRP1, JMJD6, RAMP2, ALMS1,
FABP2, TMOD3, SLC2A4, SIK3, FLNA, EPOR, PNLIP, SRA1, CCN3, GNMT, CTSA, PEX1, AGRP, ARSG, KLF6, BCKDK, DEDD, SHARPIN, SFN, STARD4, SHMT1, GLB1, SPP1, HHEX, RASSF2,
TCF7L2, CFC1, FLI1, FNIP1, RUNX2, IL12RB2, PRKDC, SCD, CYGB, SPTBN1, GRB10, SUMF1, ARL3, CXCL12, MPV17, MME, PPARGC1B, ACOT13, DDIT3, PHIP, TERF2IP, PCK1, CLEC4G, NHLRC1, ABCA5,
BIN3, BMP4, CRBN, TP53, LIPA, LIPE, NAGLU, IL10, LAT, RELB, HYAL2, SLC10A2, RRM2B, ADIPOR1, LIPI, WT1, KLF2, HEXB, ADAR, FREM1, RC3H1, BHMT, MAT1A, RDX, GHR,
MEIS1, LEFTY1, CCAR2, CCR5, ASAH1, PLA2G15, SERPINE1, IL6ST, TRPM2, MAPK9, IGFBP2, MTF1, PPARGC1A, RAF1, APEX1, SAFB, ZDHHC13, HNF1A, GIMAP1-GIMAP5, ADIPOR2, MIR378A, CENPE, TWIST2, ABCG2, SLC39A5,
LRP5, CYP7A1, IFNG, CSF1, OMA1, WHRN, EFEMP1, SLC39A2, PRLH, ERCC4, REG1B, FABP5, LAMA4, APOE, XIRP2, CCR1, SELP, FABP6, LEPR, CCR2, NFE2L1, APOC1, SLC19A1, ABCB4, CRTC3,
ACADM, CYP19A1, MORF4L1, RDH16, ZFPM1, MEGF8, BUB1, NPY5R, PEMT, RB1CC1, GCK, PSAP, ZFPM2, KL, NR2C2, IL2RB, TIPE2, PPT1, NEIL1, SAMD4A, SLC47A1, PBRM1, CHUK, NOTCH2, NCOR2,
DHCR7, MTAP, LDLR, IKBKG, SOCS2, TH, AGT, SOCS3, PLAU, AHR, DYRK1A, PLG, KRT8, ACVR2B, NF1, RBL1, ELOVL5, FOXN1, GPRC6A, KISS1, FCGR2B, PCSK9, FAM20B, FABP1, NR3C1,
PNPLA2, MST1R, ATG5, ADD2, ALDH1A1, FAIM, TSC2, STEAP3, CCBE1, TNFRSF13B, KLF1, EBF1, ADIPOQ, CDK2, CASP8, ASXL1, PECAM1, HMGCL, UNC93B1, BHLHA15, PAFAH2, HMOX1, MANBA, RELA, MARVELD2,
MACROH2A1, HADHB, RHBDD3, SENP1, ATXN2, BRD4, DNAH11, SLC22A5, RHBDF2, MTTP, TCEA1, TLR5, NPRL3, HGF, IL6R, GTF2IRD1, ABCG1, TIMP3, PANK1, LGMN, NOTCH1, SMG1, RAD17, C5AR2, MARK2,
NPY6RP, IL5, NPM1, IGF2, SNX27, BAG3, SLC27A5, AGA, PDX1, NFE2L2, ABCC2, HEXA, LPL, TNF, FGA, HNF4A, PEX5, AEBP1, PKNOX1, SESN2, CBFB, AGPAT2, MFSD8, SERPINA12, FOXM1,
G0S2, CYBRD1, CCL13, GPI, TMEM14C, STX2, TGFB1, C3, PCCA, ADA, STK11, CIROZ, OPA3, GPR132, LEP, ACADVL, NPC2, AMACR, TDG, ENPP1, MTSS1, DECR1, ACVRL1, NMU, ERCC5,
FFAR1, MAP3K14, GCLC, IREB2, HFE, GATA2, CD44, CTSV, UCN3, NCOA3, CRKL, P2RY13, XYLT2, DNMT3B, VASN, SLC19A3, SEC61A1, GNA11, STARD10, TUB, CYP27A1, XBP1, CAVIN3, UACA, ATP8B1,
FGL1, ANK1, IL6, SLC5A10, ARID3A, AZIN1, GSK3A, KMT2A, PPT2, EIF2AK4, SNORD50B, ABHD5, CLN3, MST1, CES1, IQGAP2, CCNDBP1, SOCS1, WWOX, PTN, LIG4, TRPV1, PTGS2, BCS1L, TNFRSF1A,
AIRE, TOP1MT, MRTFB, COL3A1, GBA1, JARID2, LTBP1, PITPNA, FSTL3, MED1, CXCL14, BLOC1S4, CYS1, KDM3A, SCG5, PLIN5, MFSD2A, HK1, PTPN12, NPC1L1, EPM2A, LTB, SEL1L, ANGPTL3, ADK,
HJV, CHRM2, ABCB11, BSCL2, SIRT7, EGR1, ABCG5, DRD2, GPX7, LECT2, CD1D, KRT18, KITLG, SNORD50A, SPTB, ADM, THBS1, PTK2, AIP, SREBF2, IGF1R, MMUT, NF2, SELENBP1, LDHA,
SOAT2, ZFP36, PRDX6, NPBWR1, CCKAR, CREM, PROS1, NCF1, IFITM1, GLA, SLC13A5, TRIB1, CD36, PRL, CSPG4, PITX2, ANKS6, ENTPD1, OCA2, CIAPIN1, PDCD1, INHA, NCOA5, THEM5, PRKAB1,
SREBF1, SOD1, MGAT3, ZIC3, REL, LYZ, MTA2, PLIN2, MALRD1, PCTP, JUN, PTGER4, ONECUT1, BAG1, CBL, MECOM, LGR4, PPIA, NCOA6, CTH, ASIP, TKT, CHKA, HPRT1, RUNX1,
LTF, TLL1, TXNRD2, FLT4, GBE1, SELENOF, GHRH, SLC16A1, BIRC6, CPT1C, CTNNB1, STEAP4, PXMP2, PTCD2, AKAP12, F2R, PKD1, CTHRC1, CFTR, SPTA1, CDKN1B, CCDC39, TLR4, SCO2, PPARG,
MYCN, RXRA, VTI1B, PRKAB2, NR0B2, CAV1, IL22, GRN, TK2, RIGI, F5, HAMP, ATF4, FABP3, LMF1, ITGB3, GJB1, PLIN1, GATA1, XCL1, IFNGR1, FOXO1, CDKN1A, PEX2, GYS2,
SC5D, SULT1A1, DGAT1, ACOX1, LBP, SPI1, PEX11B, CHRM4, FGFR2, BCAR1, CHRM3, NME1, THRA, JAK2, NGFR, JUND, PTPN11, SLC31A1, CEBPB, NOS1, ABCA1, NQO1, JUP, LHX2, ELOA,
ERCC1, CTBS, SCP2, APC, FECH, ARHGAP1, DBI, FAS, LIG1, UROS, APOF, CP, ERFE, TLR2, SOX17, TFRC, LTA, SLCO1B3, PREX1, GAB1, CEBPA, GPR12, JCHAIN, LRP6, IGF2BP1,
GATM, NCKAP1L, ARID4A, SLC26A1, PICALM, RB1, HDAC3, KLF15, MC4R, TANK, TK1, PLA2G12B, TNIP1, MET, ACOT11, IGF2R, HLX, EPB41, PTPRC, STAB2, CBS, RFX5, HR, PPP1R15B, PRKCD,
VPS54, DNM1L, CHST14, FASLG, STARD3, APOB, TGFBR3, KLB, AKT1, PDZK1, GPER1, KAT6A, NPC1, CHTOP, SP3, KRAS, IKZF1, MECP2, SMAP1, MOGAT2, HABP2, HRH1, FBXL5, MARK3, CYP11B2,
MDK, SIRT3, PDGFB, SLC22A1, RASGRP1, ITPRID2, CDKAL1, BCO1, MSTN, VHL, TREX1, MKS1, TRIM24, BRD1, GOLM1, BCL6, ATP7B, SHROOM3, POU3F2, DPH1, SOAT1, HIF1AN, FGF21, TAB2, PNRC2,
STAT5B, ABL1, TRIM27, SAT1, PLAUR, SCARB1, RTN4RL1, FFAR4, MAN2C1, MAN2B1, SERPINC1, HSPG2, SLC40A1, CUL3, TNNT3, LPIN1, GDF1, MBD5, CRH, ADCYAP1, ONECUT2, IDUA, IGFBP1, NR1H4, TMEM67,
DNAJC15, SKP2, AS3MT, MLXIPL, GPAM, HYAL1, PILRA, PRF1, CTSG, MSX1, TMPRSS6, PBX1, KCNQ1OT1, EIF6, KIFAP3, IGFBP3, NRAS, FAH, ARG1, MEN1, SERTAD2, SMPD1, ESR2, RETN, EPO,
NOS2, F2RL1, MYH10, IFT88, HES1, EFS, SLC25A13, OSMR, SH3BP2, TBX3, MDM2, YBX1, IL4R, OTC, TRAF6, HSD11B1, TTC7A, NR1I2, FOXA2, EIF3M, PHYH, SLC37A4, PRKAR2B, GUCY1B1, INS,
RBP1, CXCR2, ERN1, DTX1, ATR, UBC, XPA, CLOCK, ENTPD5, RPS6, CYP1A2, EPM2AIP1, CHD2, SLC11A2, LYN, FUZ, RAPGEF2, GRB14, CIDEC, NODAL, ICMT, DICER1, ACTA1, RDH10, BMP5,
CLCA2, ATF6, MAN2A1, NLRP3, ATP7A, IL1R1, MUC1, SIN3B, SCARA5, APOA1, PEX7, PEX11A, IRF8, SLIT3, TFR2, CNOT3, PRKCI, NEU1, E2F2, POMC, SIRPA, AKT2, INSR, GYS1, MAPK14,
ASGR1, THEM4, NEGR1, CSHL1, FES, CYP8B1, NDFIP1, A2M, DNAAF3, RCAN2, SLC13A1, DNAH5, BICC1, TNFRSF11A, SELENOP, MAP2K4, FKBP1A, G6PC1, TXNIP, SIAH1, PLA2G1B, EPAS1, TNFSF10, BCR, TET2,
IL27RA, CCNG1, C3AR1, BBS4, PROC, DEGS1, GSTZ1, ACADS, POLB, POR, WNT5A, ARF6, FADS2, CLCN3, BBS2, ATOX1, IL2, GSK3B, GATA6, HADHA, NFKB1, ARIH2, TGFBR2, GUCY2C, ARRDC3,
PREP, TACC3, NTRK2, KMT2B, CYP1A1, ACAN, RGN, BCO2, FEN1, FOXP3, LIF, EGFR, TICAM1, SGMS2, BPNT1, MGLL, C4A, TBK1, PASK, MBTD1, PROX1, POU2F1, HSD3B7, LACTB2, MAPK6,
LEFTY2, MRAP2, EPHA3, PPARA, NR1H3, INVS, SGSH, HEY2, HIF1A, AGPAT5, NCOR1, PKD2, JAK1, PPARD, CCKBR, UTS2, KIT, LSR, COL1A1, KLF3

Link: http://www.informatics.jax.org/searches/Phat.cgi?id=MP:0005370
